Transcription factor: ZNF169 (zinc finger protein 169)
Species: Homo sapiens
Database: ChEA3 tissue library, osteoblast
Content: genes co-expressed with the factor in samples of this tissue

Co-expressed genes (300):
OPRD1, SIDT1, MYH7B, C2CD3, IL12RB1, MPIG6B, ZNF713, SPN, PIGL, RP11-308D16.2, AC090154.1, CATSPERG, SLC27A5, ZBTB8B, RP11-287F9.1, KPNA5, CTB-167G5.6, CFAP54, ORC4, TRPM8, WDPCP, HAP1, CES3, ITGAL, SLC24A4,
CCDC125, MIPOL1, ZNF554, KLC3, TMEM182, CRX, RASEF, PLEKHD1, RP11-221H10.1, NOS1, USP49, TBC1D3P7, FAM221A, IGHVII-20-3, BTNL9, KRT18P1, RP11-10O17.1, ZNF891, MUC5B, RP11-398A8.1, SACK1F, CH17-60O17.11, IGHVII-44-2D, RP11-361A23.3, TRBV6-8,
AC017081.2, KRT18P40, SLC29A4P2, RP11-529J17.3, LIN28A, NOS2P3, KIAA1328, RP11-307A17.2, ZNF556, MCF2L2, AC004824.1, AC004824.2, CA5A, ATCAY, NAT8B, SSTR2, HINFP, NUGGC, VAV1, LINC02898, LAT2, RASSF6, RPL21P122, MAST1, AC010287.1,
RP11-270M14.1, AK7, KLHL6, CFAP74, AL353898.1, ACBD7, RP11-188P8.3, SLC52A1, NANOG, KIR3DX1, GFI1B, CYP3A5, ASB3, PARP15, FRK, RPS6KA5, LRTOMT, MAP4K1, SLC35E3, LRRC74B, TRIM72, DNAH3, MED9, ZIK1P1, CYSLTR1,
TDRD15, IZUMO2, PIGR, SPATS1, TCEAL4P1, KB-1562D12.2, RP11-568G20.2, REDIC1, TMEM212, ELOCP33, STRC, TMEM225, PADI4, TOGARAM2, CACNA1S, CFAP97D1, MRPS17P1, PRRG4, BP-2168N6.1, HBG2, CTD-2022H16.1, MTND4P11, GLIPR1L2, AC073333.1, PTPN7,
ADGRD2, ASTN2, FCRL2, CTD-2521M24.4, FCAR, ATXN3, SPP2, FAM241A, KCNC2, RP11-124D2.7, GNRHR2, RPAP2, CHRNB4, SMPD4P1, C4orf36, BCL2L15, SLC4A5, RP11-624J6.2, AGBL1, E2F3P2, WFDC8, TMEM266, NCKAP1L, SULT1B1, SMIM31,
SYT17, FUT6, HERC2P5, MROH7, CDH7, AL691477.1, RP11-153I24.5, PTH2R, HYAL6P, HP, GNG4, RASGRP3, ATP10B, MYO15A, CYP4F8, BEND2, LILRA2, CYP17A1, LRRC57, A2ML1, SLC36A2, RP11-586D19.1, FGD2, UNC80, RP11-804M7.1,
LY9, ACTRT2, GUSBP10, RP11-388M20.7, GYG2P1, NOPCHAP1, FAM228B, NWD1, SAG, SLC26A8, HMCN2, PRND, SLC44A3-AS1, FSIP2, EPHA10, RP11-402K9.1, RNFT2, RP1-76C18.1, LYPD5, GPR142, MACC1, GAB2, ALDH8A1, OR56A4, TCP11X2,
ACTRT1, RP11-296L22.7, ZC3H12D, HERC2P8, HMGB3P18, DNAH17, KCNJ5, CYB5R5, RASAL1, CCL14, DPY19L2P2, TMPRSS3, AC073065.3, RP11-153M7.3, ATAD3C, OR11H1, RP11-347H15.1, HAMP, DDX25, USP17L22, DYDC1, REXO1L1P, AC002486.2, AKIRIN2P1, IGKV1OR22-1,
IPPKP1, CHRNA7, RP11-719K4.7, TMEM105, IGLC2, RP11-748L13.2, CST9L, RP11-69A21.2, PYHIN1, AGXT, CDC42BPG, AL645728.1, RP1L1, KRT18P67, MUC2, DNAH9, HNRNPA1P54, KIF6, AP005901.1, SPINK9, CLEC4M, KIR2DL4, IYD, OTOG, IL10,
SCN4A, NPFFR1, RP13-643D4.1, KLK10, TMC8, IGHV3OR16-13, ZNF26, MGAT4C, SCNN1G, MTCO1P4, RP11-399F4.1, RP4-717M23.2, SH2D3A, MTND4P8, AL049794.1, SRCIN1, RBFOX3, USP17L27, USP17L28, USP17L29, USP17L30, RP11-536C10.3, NLRP12, CR1, ATP1A4,
IGLL5, NFAM1, CFAP92, IGHE, PGA3, STK33, TATDN2P1, CTB-88F18.2, DLGAP3, TTC6, NIFKP8, ADGRV1, SFI1, CD300LG, UBQLN3, RP11-331G2.6, SCIMP, HLA-DQA1, RP4-631H13.5, SVOP, DDX39AP1, TERB1, HRG, AC019109.1, VWA5B1
